Transcription factor: NFE2L1 (NFE2 like bZIP transcription factor 1)
Species: Homo sapiens
Database: ChEA3 tissue library, breast
Content: genes co-expressed with the factor in samples of this tissue

Co-expressed genes (300):
CLSTN1, COL17A1, ADGRF4, KCTD11, EXT2, LAMB3, THSD1, TMEM63B, LAMC2, PERP, COL4A6, ITGB4, FLRT3, ESYT1, APP, ATRN, LAMA3, DSC3, LIMA1, GPR87, FAT2, TENM2, CERS3, ITGA6, LIMK2,
SLC6A15, SERPINB5, EFNB1, RAET1G, ADGRG1, PNLIPRP3, ENTPD3, HAS3, CDH13, CLCA4, ARSI, CTSV, SCPEP1, MMP10, FKBP9, GALNT18, SDC1, SLC6A11, CDH3, CLCA2, IGFL3, CPA4, CCDC8, SLC2A1, DSG3,
RNASE7, SLC35F3, LGALS7, COL7A1, GM2A, ARRDC4, GJB2, KRT6A, PTGFRN, HEPH, LPCAT2, CYP26B1, BNC1, TMBIM1, DCBLD1, ATP10D, ZDHHC5, SEC61A1, TINAGL1, TP63, SNX33, TNFAIP1, ATP2A2, GJB5, FN1,
HMGCR, EOGT, NECTIN1, PAM, SLC2A9, ENTPD7, IRF6, SLC9A1, ARHGEF4, CNOT12, KRT6C, TMEM79, BCL2L2, CARD18, SEMA3F, C22orf23, DKK3, GALNT2, PKP1, SIRPA, TNFRSF10D, CWH43, TPST1, CD109, NIPAL4,
MSMO1, EDNRA, BMP1, KRT5, TNFRSF10B, PIGG, C1QTNF12, KRT75, JAG1, GRN, EXOC6B, RAB7B, KRT16, ELOVL4, PLA2G4A, UCN2, AREG, TRIM29, SLC31A2, NRG1, ITGB6, DGCR2, MMP28, CALML3, SLC22A3,
GALNT3, TBC1D14, FERMT1, PCDHGC3, HEPHL1, CNTN3, SEMA4B, LAMP1, DLL1, KRT6B, KRT17, TMEM117, COL4A5, HTR7, CCNA1, KANK4, NDST1, LAPTM4A, MICAL2, NDFIP2, P3H2, EFNB2, SLC16A1, ITGA3, PI4K2A,
IL20RB, RASSF10, GPR153, MRC2, HTRA1, ACVR1, PRNP, C1orf74, CHPF2, RCBTB1, SH2D5, AHNAK2, GJA1, B3GNT8, LRAT, SERPINB13, PPP1R14C, XYLT1, SREBF2, SLC20A2, TUSC3, SACK1G, MAP4, BMP2, PCDHGB7,
MICALL1, PXN, ADGRA3, IGF2R, MOGS, SLC38A5, SPINK6, DSP, PLCH2, TSPAN1, TSLP, PTGS2, ANXA8L1, TPRG1L, PLXNA1, SLC3A2, ANXA8, RP11-359E7.3, SLC12A4, MCC, DUOX1, CHST3, MAPRE3, C1orf116, NPTN,
ATP2C1, CDHR1, CYP39A1, KIF13A, SERPINB8, PTHLH, LRRC8A, JAG2, VAV2, PTPRZ1, PGLYRP3, TMED9, SERPINE2, AMIGO2, HNRNPA1P33, MPZL2, P4HA2, ENDOD1, LRP11, LUZP1, SLC46A1, SEL1L3, MARVELD1, BLCAP, LPAR3,
KRT14, GJA5, RNF145, BICD2, C6orf15, IL1RAP, SLC7A1, ADTRP, SLC22A15, SCARB2, TNS4, NSG1, AHCYL2, NLRP3P1, SLC27A6, SH3PXD2A, TLL1, MOB3B, IVL, ITGB1, ITGA2, KRT16P2, PALLD, AJUBA, FURIN,
PLBD2, P4HB, CH507-42P11.8, IFNK, SFN, CKAP4, DSC2, FZD8, IFFO2, KLF5, CNTN1, CD276, ALS2CL, FAT1, ABLIM1, SOX15, ITGAV, FRAS1, PTPN13, LGALS7B, TGFA, CES2, MFAP5, NEFM, PCYOX1,
CDC50A, ZDHHC3, DNAJB2, CRIM1, TM9SF4, DSE, GLIPR1, IFNE, DDOST, SLC35D1, HYOU1, DAB2IP, BRINP1, IRX4, RIPK4, IPO13, GPR107, IFNGR1, SMOC1, RP11-1223D19.2, DUOXA1, TM9SF1, EXD2, MFN2, TNFRSF21
